Compound: PD083470
Species: Homo sapiens
Database: Probes & Drugs

Targets (5):
- KDR (kinase insert domain receptor): biochemical pActivity 7.77
- CYP2C9 (cytochrome P450 family 2 subfamily C member 9): biochemical pActivity 5.05
- CYP3A4 (cytochrome P450 family 3 subfamily A member 4): biochemical pActivity 4.46
- CYP2C19 (cytochrome P450 family 2 subfamily C member 19): biochemical pActivity 4.48
- CYP2D6 (cytochrome P450 family 2 subfamily D member 6 (gene/pseudogene)): biochemical pActivity 4.48
